Organism: Homo sapiens
Source: LncTarD

Positively regulated targets (1):
- EGLN2 (egl-9 family hypoxia inducible factor 2): Hepatocellular carcinoma, tumorigenesis(+); PMID 23026137

Regulator (lncRNA or gene): RAB4B-EGLN2 (RAB4B-EGLN2 readthrough (NMD candidate))
